# Pediatric acute respiratory distress syndrome

Organism: Homo sapiens
Source: Orphanet rare diseases and associated genes

Associated genes (3):
- ABCA3 (ATP binding cassette subfamily A member 3): candidate gene tested, (not yet assessed) PMID:27516224
- SFTPB (surfactant protein B): major susceptibility factor, PMID:11063734
- SFTPC (surfactant protein C): major susceptibility factor, PMID:29805340

Identifier: ORPHA:685082
Parent terms: is a Rare pulmonary disease
